Set: KISS1R
Species: Homo sapiens
Database: Harmonizome dataset Pathway Commons Protein-Protein Interactions
Description: KISS1 receptor. The protein encoded by this gene is a galanin-like G protein-coupled receptor that binds metastin, a peptide encoded by the metastasis suppressor gene KISS1. The tissue distribution of the expressed gene suggests that it is involved in the regulation of endocrine function, and this is supported by the finding that this gene appears to play a role in the onset of puberty. Mutations in this gene have been associated with hypogonadotropic hypogonadism and central precocious puberty. [provided by RefSeq, Jul 2008] (NCBI Entrez Gene Database, 84634)
Link: http://www.ncbi.nlm.nih.gov/gene/84634
Set type: interacting protein
Association: protein-protein associations from low-throughput or high-throughput protein-protein interaction data
Measurement: association by data aggregation

Genes (2):
KISS1, PPP2CA
